microRNA set: PHKA1
Species: Homo sapiens
Database: miEAA, NPInter mature

microRNAs (34):
hsa-miR-519c-3p hsa-miR-518f-3p hsa-miR-518e-3p hsa-miR-132-3p hsa-miR-522-3p hsa-miR-551b-3p hsa-miR-518d-3p hsa-miR-519b-3p hsa-miR-23b-3p hsa-miR-548d-3p hsa-miR-92b-3p hsa-miR-544a hsa-miR-1303 hsa-miR-25-3p hsa-miR-126-3p hsa-miR-3123 hsa-miR-219a-1-3p hsa-miR-2276-3p hsa-miR-150-3p hsa-miR-651-5p hsa-miR-520c-3p hsa-miR-519a-3p hsa-miR-526a-5p hsa-miR-664a-3p hsa-miR-23a-3p
hsa-miR-219a-2-3p hsa-miR-523-3p hsa-miR-26b-3p hsa-miR-548x-3p hsa-miR-34b-3p hsa-miR-194-5p hsa-miR-513b-5p hsa-miR-769-3p hsa-miR-92a-1-5p
